ripoptosome
Mus musculus, Gene Ontology annotations

A protein complex whose core components are the receptor-interacting serine/threonine-protein kinases RIPK1 and RIPK3 (also called RIP1 and RIP3). Formation of the ripoptosome can induce an extrinsic apoptotic signaling pathway or a necroptotic signaling pathway. The composition of this protein complex may depend on several factors including nature of the signal, cell type and more.

Identifier: GO:0097342
Parent terms: is a catalytic complex; part of cytosol
Aspect: cellular component
Evidence codes: IEA electronic annotation; ISO sequence orthology; ISS sequence or structural similarity

Genes annotated directly (6):
- Ripk1 (receptor (TNFRSF)-interacting serine-threonine kinase 1): part of, IEA; ISO
- Casp8 (caspase 8): part of, ISS; IEA; ISO
- Cflar (CASP8 and FADD-like apoptosis regulator): part of, IEA; ISO
- Ripk3 (receptor-interacting serine-threonine kinase 3): is active in, ISO
- Ticam1 (TIR domain containing adaptor molecule 1): part of, ISO
- Fadd (Fas associated via death domain): part of, ISS; IEA; ISO
